deep white zone
Danio rerio, Alliance of Genome Resources curated wild-type expression

Identifier: ZFA:0000494
Synonyms: deep white zones
Parent terms: is a anatomical entity; is a multi-tissue structure; part of optic tectum
Aspect: zebrafish anatomy

Genes expressed here (6):
- cadm2b (cell adhesion molecule 2b): (Adult, RNA in situ) PMID:18095341
- cadm1b (cell adhesion molecule 1b): (Adult, RNA in situ) PMID:18095341
- wnt3 (wingless-type MMTV integration site family, member 3): (Adult, RNA in situ) PMID:28589698
- cadm4 (cell adhesion molecule 4): (Adult, RNA in situ) PMID:18095341
- cadm2a (cell adhesion molecule 2a): (Adult, RNA in situ) PMID:18095341
- cadm3 (cell adhesion molecule 3): (Adult, RNA in situ) PMID:18095341
